# regulation of cell-cell adhesion mediated by cadherin

Organism: Drosophila melanogaster
Source: Gene Ontology annotations
Aspect: biological process
Evidence codes: IMP mutant phenotype

Any process that modulates the frequency, rate or extent of cell-cell adhesion mediated by cadherin.

Genes annotated directly (1):
- mbt (mushroom bodies tiny): involved in, IMP PMID:18636970

Further genes annotated to more specific terms (1):
N

Identifier: GO:2000047
Parent terms: is a regulation of cell-cell adhesion
Regulates: regulates cell-cell adhesion mediated by cadherin
Child terms with annotated genes: negative regulation of cell-cell adhesion mediated by cadherin (1)
